Gene list: Cholecalciferol
Species: Homo sapiens
Database: Harmonizome dataset DrugBank Drug Targets
Link: http://www.drugbank.ca/drugs/DB00169
Set type: drug
Association: protein-drug associations by manual literature curation
Measurement: association by literature curation

Genes (13):
- CYP11A1 (cytochrome P450 family 11 subfamily A member 1)
- CYP1A1 (cytochrome P450 family 1 subfamily A member 1)
- CYP27A1 (cytochrome P450 family 27 subfamily A member 1)
- CYP2B6 (cytochrome P450 family 2 subfamily B member 6)
- CYP2C19 (cytochrome P450 family 2 subfamily C member 19)
- CYP2C8 (cytochrome P450 family 2 subfamily C member 8)
- CYP2C9 (cytochrome P450 family 2 subfamily C member 9)
- CYP2D6 (cytochrome P450 family 2 subfamily D member 6 (gene/pseudogene))
- CYP2J2 (cytochrome P450 family 2 subfamily J member 2)
- CYP2R1 (cytochrome P450 family 2 subfamily R member 1)
- CYP3A4 (cytochrome P450 family 3 subfamily A member 4)
- GC (GC vitamin D binding protein)
- VDR (vitamin D receptor)
